Organism: Sus scrofa
Source: miEAA, miRBase Cluster precursor

microRNAs (2):
- ssc-mir-181b-1
- ssc-mir-181a-1

microRNA set: chr10 26426857 26427121
